# 20502458-TableS6c

Organism: Homo sapiens
Source: Harmonizome dataset GeneSigDB Published Gene Signatures
Set type: PubMedID
Association: gene-PubMedID associations by PubMedID of publication reporting gene signature
Measurement: association by data aggregation

Genes (41):
ARHGEF1, NTAN1, GLT8D1, SRGAP2, PLA2G6, ACAA1, ADCK2, REEP4, SEMA4A, ERICH1, MID1IP1, ARHGAP22, RALGDS, GATD3, HSPA12A, CLEC16A, PITRM1, ATP5MK, RPS16, CDK12, KIFC2, GAS2L1, ADAMTS2, GOLGA1, INO80E,
SERPIND1, CBR1, EXOC1, MKNK1, LAS1L, FBH1, PPIF, SEC22C, ZNF836, SSBP1, H2AC6, F10, BCAR1, GNPTG, TUBGCP6, FOXD3

Study: PMID:20502458
Link: http://genesigdb.org/genesigdb/signaturedetail.jsp?signatureId=20502458-TableS6c
